Disease: Familial Cerebral Cavernous Malformation
Species: Homo sapiens
Database: Rat Genome Database disease ontology annotations
Identifier: DOID:9001136
Synonyms: Familial cavernous hemangioma; Familial cerebral cavernous angioma
Parent terms: is a cerebral cavernous malformation
Child terms with annotated genes: cerebral cavernous malformation 2 (1); cerebral cavernous malformation 3 (1); cerebral cavernous malformation 4 (1); cerebral cavernous malformation 5 (1); cerebral cavernous malformation 1 (3)
Evidence codes: IAGP association of genotype and phenotype; ISO sequence orthology

Genes annotated directly (2):
- ACE (angiotensin I converting enzyme): IAGP PMID:20488708
- CAND2 (cullin associated and neddylation dissociated 2 (putative)): ISO PMID:31426861

Further genes annotated to more specific terms (6):
CCM2, PTGIS, MAP3K3, KRIT1, PDCD10, PIK3CA
